Organism: Mus musculus
Source: MSigDB 2026.2.Mm, Mammalian Phenotype Ontology

Members (5):
Ecel1 Hoxa1 Mapk8ip3 Th Xbp1

Gene list: MP_ANOXIA
absence or almost complete absence of oxygen from inspired gases, in blood or tissues
Exact source: MP:0002316
